Organism: Homo sapiens
Source: DSigDB
Evidence: text mining of abstracts

Genes named with it (15):
- ABCC4 (ATP binding cassette subfamily C member 4 (PEL blood group)): PMID 22050052, 20393862, 20855458, 24624911, 22411990, 22411990
- ALB (albumin): PMID 23666424, 19798508, 22615603, 22615603, 23001616, 22230271
- AOX1 (aldehyde oxidase 1): PMID 22453079, 22050052, 22495427, 25021847, 24824603
- ATP8A2 (ATPase phospholipid transporting 8A2): PMID 23770441, 20142840, 23652925, 21590775, 22662200
- CDT1 (chromatin licensing and DNA replication factor 1): PMID 23436797, 20393862, 20855458, 25007187, 23029095, 22098951
- CYP2C8 (cytochrome P450 family 2 subfamily C member 8): PMID 20936884, 20487194, 22616502, 22776641, 21453274, 23978487
- HBB (hemoglobin subunit beta): PMID 21618352, 20163203, 23894777, 22448704, 25007187, 23666567
- IL6 (interleukin 6): PMID 22865118, 23570467, 21545711, 20464434, 21170559
- ITPA (inosine triphosphatase): PMID 22200619, 22009189, 20021291, 23335936, 19960028, 24582698
- MTHFR (methylenetetrahydrofolate reductase): PMID 19748501, 22050052, 22838948, 23865834, 25007187, 23029095
- TG (thyroglobulin): PMID 23253089, 21175793, 23787247, 25021563, 20590602
- TNF (tumor necrosis factor): PMID 23458890, 23094824, 20888436, 24042192, 24255891, 24471302
- TPMT (thiopurine S-methyltransferase): PMID 21359568, 21615136, 23555080, 23282701, 20354201, 22493988
- TYMS (thymidylate synthetase): PMID 19748501, 22838948, 22064329, 25007187, 23029095
- XDH (xanthine dehydrogenase): PMID 20544508, 20205660, 23317929, 22606015, 22688000, 23238820

Compound: 6-MERCAPTOPURINE MONOHYDRATE
